# white matter

Organism: Danio rerio
Source: ZFIN single-gene phenotypes, by affected structure or process
Aspect: zebrafish anatomy

Multi-tissue structure comprised largely of myelinated axons.

Genes whose perturbation gives this phenotype (6):
- ocrl (OCRL inositol polyphosphate-5-phosphatase): (cystic) ocrl<umc5Tg/umc5Tg> ZDB-PUB-120111-6; (increased accumulation astrocyte) ocrl<umc5Tg/umc5Tg> ZDB-PUB-120111-6
- pink1 (PTEN induced kinase 1): (shape) AB + MO1-pink1 + MO2-pink1 ZDB-PUB-080826-16
- disc1 (DISC1 scaffold protein): (lacks parts or has fewer parts of type supraoptic tract) WT + MO5-disc1 ZDB-PUB-110901-1; (lacks parts or has fewer parts of type supraoptic tract) disc1<fh291/fh291> (AB) ZDB-PUB-110901-1
- kctd13 (potassium channel tetramerization domain containing 13): (spatial pattern) WT + MO1-kctd13 ZDB-PUB-120522-13
- cep41 (centrosomal protein 41): (morphology) AB + MO1-cep41 ZDB-PUB-190122-11
- slc2a1a (solute carrier family 2 member 1a): (disorganized) WT + MO1-slc2a1a ZDB-PUB-060323-23

Further genes annotated to more specific terms (168):
arl3l2, foxh1, robo3, alcama, tmem260, sacs, lepa, abhd11, tfap2a, six6b, spaw, nox5, slit1a, lrrk2, agrp, mafba, lepr, strn3, fbxo5, gnl3, pax2a, rtn4b, gdf6a, trappc9, six6a,
l1cama, aldh7a1, aus, cybb, opa1, polr1f, vwc2, vcp, bysl, cyfip2, ptpra, cdh6, pou5f3, sfpq, hmgcs1, boj, atoh7, kiss2, tnr, dpysl3, adamts10, wnt8b, mob4, apc, hnf1ba,
tcf7l1b, htt, rab10, utp11, robo2, islr2, lot, rb1, gli2a, l1camb, irx1a, dld, ext2, nrcama, slit2, kif5aa, sf3b4, htr2ab, mak16, ahctf1, dmbx1a, dpysl2b, klc1a, lamc1, npc2.1,
cenpw, ssbp1, surf1, fmr1, ncam1a, nrp1a, olfm1a, rtn4a, slc2a2, agrn, rnf170, copa, gli1, mib1, abhd12, cert1a, ncam1b, sat, smo, slbp, elf3, boc, uhi, unm_m569, emx3,
fut8a, smarca4a, lhx2b, chd1l, neo1a, kof, ntn1a, tsc2, end, tpp1, cdk5, lrp2a, atxn7, robo1, st8sia2, pcdh19, med12, mapk8ip3, fmn2b, cln3, pla2g6, arl3l1, csnk1a1, cdk5r1b, cdh4,
mycbp2, esco2, col4a5, irx7, prdm1a, pes1, slc35b2, kas, wnt5b, lamb1a, cdk5r2a, hepacama, myo5b, woe, axin1, mmachc, cdh2, ppp1r12a, unc119c, kif11, fbxl4, cdh11, nfia, eif2b5, snf8,
pcdh17, mmp14a, mich, extl3, bdnf, rrm2, cntn2, prokr1b, wnt4, disp1, cnr1, ntn1b, lama1, efnb2a, zgc:100846, mdga2a, pals1a, spout1

Identifier: ZFA:0001682
Synonyms: CNS tract/commissure; CNS white matter
Parent terms: is a anatomical entity; is a multi-tissue structure; part of central nervous system
Child terms with annotated genes: brainstem and spinal white matter (29); diencephalic white matter (130); telencephalic white matter (42); intertectal commissure (6); tract of the postoptic commissure (2); supraoptic tract (6); hindbrain commissure (18); cerebellar white matter (1); medial forebrain bundle (1); medial longitudinal catecholaminergic tract (1); anterior catecholaminergic tract (1); endohypothalamic tract (1); retinotectal tract (2); lateral forebrain bundle (1)
